Phenotype: abnormal habituation to a new environment
Species: Mus musculus
Database: Mouse Genome Informatics, Mammalian Phenotype annotations of single-gene genotypes
Description: anomaly in the process in which there is a progressive decline of behavioral response probability with an exposure to a new environment
Identifier: MP:0011620
Parent terms: is a abnormal response to new environment; is a abnormal habituation

Genes whose perturbation gives this phenotype (14):
- Chrnb2 (cholinergic receptor nicotinic beta 2 subunit): Chrnb2<tm1.1Cont>/Chrnb2<tm1.1Cont> PMID:20603624
- Tbr1 (T-box brain transcription factor 1): Tbr1<tm1.1Csbd>/Tbr1<+> PMID:31680851
- Gpr88 (G-protein coupled receptor 88): Gpr88<tm1.2Ics>/Gpr88<tm1.2Ics> PMID:26188600
- Dtnbp1 (dystrobrevin binding protein 1): Dtnbp1<sdy>/Dtnbp1<sdy> PMID:18984010
- Myt1l (myelin transcription factor 1-like): Myt1l<em1Mwer>/Myt1l<+> PMID:35538503
- Hnrnph2 (heterogeneous nuclear ribonucleoprotein H2): Hnrnph2<em2Jpat>/Y PMID:37463454
- Auts2 (autism susceptibility candidate 2): Auts2<tm1Mhos>/Auts2<+> PMID:26717414
- Atp1a3 (ATPase, Na+/K+ transporting, alpha 3 polypeptide): Atp1a3<tm1.1Tmklh>/Atp1a3<+> PMID:27549929
- Ccdc88a (coiled coil domain containing 88A): Ccdc88a<tm2.1Mat>/Ccdc88a<tm2.1Mat> PMID:25378165
- Cers6 (ceramide synthase 6): Cers6<tm1.1Kwi>/Cers6<tm1.1Kwi> PMID:23760501
- Dlgap4 (DLG associated protein 4): Dlgap4<Gt(XH723)Byg>/Dlgap4<Gt(XH723)Byg> PMID:30664629
- Hprt1 (hypoxanthine phosphoribosyltransferase 1): Hprt1<tm5(Camk2a-BACE1)Geno>/Y PMID:25100603; Hprt1<tm5(Camk2a-BACE1)Geno>/Hprt1<tm5(Camk2a-BACE1)Geno> PMID:25100603
- Lamp5 (lysosomal-associated membrane protein family, member 5): Lamp5<em1Lmit>/Lamp5<em1Lmit> PMID:35780436; Lamp5<em1Lmit>/Lamp5<+> PMID:35780436
- Il33 (interleukin 33): Il33<tm1(KOMP)Vlcg>/Il33<tm1(KOMP)Vlcg> PMID:28675392
